Maternally Inherited Leigh Syndrome
Rattus norvegicus, Rat Genome Database disease ontology annotations

Identifier: DOID:9000973
Synonyms: Leigh disease, maternally inherited; Subacute necrotizing encephalomyelopathy maternally inherited
Parent terms: is a syndrome; is a Leigh disease
Evidence codes: ISO sequence orthology

Genes annotated directly (2):
- mt-Nd1 (NADH dehydrogenase 1, mitochondrial): ISO PMID:20301352
- mt-Atp6 (ATP synthase 6, mitochondrial): ISO PMID:14598233; ISO PMID:15709156; ISO PMID:18461509; 1 more
